microRNA set: Neurofibrillary Tangles
Species: Mus musculus
Database: miEAA, miRWalk Organs mature

microRNAs (4):
mmu-miR-135a-5p mmu-miR-195a-5p mmu-miR-16-5p mmu-miR-20a-5p
